Z1.p
Caenorhabditis elegans, WormBase anatomy annotations

cell, posterior descendent of Z1.

Identifier: WBbt:0007023
Parent terms: is a post-embryonic cell

Genes expressed here (4):
- daf-3 (Smad protein daf-3): WBPaper00002915
- lin-26 (Transcription factor lin-26): WBPaper00003169 | enriched, WBPaper00048690
- nhr-25 (Nuclear hormone receptor family member nhr-25): WBPaper00028371 | enriched, WBPaper00048690
- pop-1 (Protein pop-1): WBPaper00046304

Genes expressed here: enriched, WBPaper00048690 (615):
abhd-5.1, abts-4, acdh-5, afmd-2, agns-1, algn-6, arg-1, ari-1.3, arrd-21, atg-10, atm-1, B0212.3, B0238.9, B0303.14, B0432.10, B0432.8, B0432.9, B0454.6, best-15, brc-1, brd-1, btb-10, C01G6.3, C02F5.10, C03B1.14,
C03B1.3, C03B1.4, C03C10.2, C04H5.7, C05B5.5, C06B8.7, C06E1.1, C06E2.5, C06E4.8, C07B5.6, C07D10.5, C07H6.9, C09D4.6, C10A4.1, C10A4.3, C10A4.7, C14C11.2, C15F1.5, C16C10.9, C16D2.1, C17E4.11, C18E3.1, C18E3.3, C18H9.5, C23G10.1,
C24H10.3, C25F9.2, C27A12.4, C28C12.1, C29E4.15, C29F9.5, C29F9.6, C29G2.2, C30G7.5, C31C9.7, C31H5.7, C33A11.2, C35D10.8, C36B7.2, C36B7.4, C37H5.14, C39B10.3, C39B5.2, C39E6.2, C42C1.3, C43E11.5, C44B7.11, C44C10.5, C47D12.5, C48B4.8,
C49F5.6, C50D2.10, C50H2.4, C55C3.1, C56E6.2, cdc-7, cdk-2, cdt-1, cdt-2, cec-2, ced-3, ced-6, ceeh-1, ceh-1, ceh-22, ceh-75, ceh-8, ceh-83, ceh-89, ces-2, chaf-2, che-14, chk-1, chl-1, chtb-2,
cip-2A, ckb-3, cku-80, clc-2, clc-5, clec-119, clec-147, clh-3, cog-1, col-101, col-181, col-63, col-71, col-81, com-1, cpg-24, crn-4, csa-1, csc-1, ctf-4, cul-6, cutl-14, cyd-1, cye-1, cyp-13A1,
cyp-13A2, cyp-33E2, cyp-34A5, cyp-34A6, D1005.2, D1005.4, D1086.3, D2096.12, decr-1.2, dex-1, dhps-1, dna-2, dnsn-1, dog-1, drl-1, dscc-1, dsh-2, dsl-5, dsl-6, duo-1, duxl-1, dzpr-1, ect-2, efhd-1, elo-7,
ensh-1, ent-2, enu-3.6, etfm-1, exo-1, F01G4.4, F02E11.3, F07H5.10, F09F7.5, F12E12.12, F12E12.6, F13A2.1, F13A2.2, F13A2.5, F13A2.9, F13A7.14, F14B8.6, F14F8.14, F14F9.4, F14H12.7, F14H12.8, F15D4.5, F16B12.4, F16B12.7, F17A2.13,
F19B10.1, F19B10.10, F19B10.2, F19B10.4, F19B10.5, F19B2.6, F19D8.2, F20D6.9, F20G4.2, F21G4.1, F22E5.13, F23C8.1, F23C8.7, F23C8.8, F23D12.10, F25B3.4, F25B3.5, F25E5.5, F26F4.5, F26F4.8, F28B12.1, F28H1.1, F31B9.3, F31D5.6, F32D1.7,
F32D1.8, F32E10.5, F32H2.11, F34D10.9, F34H10.4, F35B3.3, F36D3.1, F42A8.1, F42C5.3, F42C5.4, F44A6.3, F47B10.9, F47G3.3, F48A11.4, F48F7.3, F48G7.10, F49E2.2, F53C3.7, F53C3.8, F53E10.5, F54B11.8, F54D10.5, F54H12.5, F55B12.10, F56C11.5,
F56D2.2, F56H11.2, F56H11.6, F58E2.4, F59E11.6, F59E11.7, fax-1, fbxa-11, fbxa-115, fbxa-120, fbxa-143, fbxa-179, fbxa-189, fbxa-2, fbxa-69, fbxa-72, fbxa-83, fbxb-101, fbxb-45, fbxb-7, fbxc-36, fbxc-39, fbxc-40, fbxc-42, fbxc-51,
fbxc-52, fbxl-2, fcd-2, fem-3, fkb-7, fkh-6, fncm-1, frpr-1, gad-2, gbh-1, gem-4, glna-1, glp-1, gly-6, gpa-4, gpa-8, gpa-9, gpn-1, gpr-1, gpr-2, gst-16, gtnt-51, gyg-2, H01M10.2, H03G16.5,
H05L14.2, H09G03.1, H12D21.10, H16D19.4, H27M09.5, ham-1, hasp-1, hcp-6, hen-1, hhat-2, hil-6, his-38, his-42, hlb-1, hpr-17, hpr-9, ifas-1, igdb-3, ins-37, inx-8, inx-9, irk-2, irld-1, irld-21, jmjd-3.2,
jmjd-3.3, K02E10.6, K02E7.6, K03B8.8, K03H1.7, K03H9.3, K05C4.10, K05C4.3, K06A1.2, K06B9.4, K07A1.13, K07F5.12, K08C7.4, K08F4.3, K08H2.4, K09C4.7, K10D3.6, kin-32, kri-1, lam-3, lem-4, lep-5, lido-6, lin-29, lin-32,
lin-46, lpd-2, lsy-12, M01G12.14, M02D8.3, M03C11.6, M05D6.9, M60.7, M79.2, mam-2, math-44, mboa-3, mbtr-1, mcm-10, mcm-2, mct-6, mes-1, mes-4, metl-6, mig-21, mina-1, mlc-7, mnm-2, mod-5, mom-1,
mpst-3, mre-11, msh-2, msh-4, msh-6, mter-4, mus-101, mut-14, ncr-2, ndx-2, nefr-1, nhr-111, nhr-139, nhr-140, nhr-144, nhr-148, nhr-162, nhr-163, nhr-170, nhr-177, nhr-18, nhr-194, nhr-195, nhr-2, nhr-206,
nhr-208, nhr-211, nhr-256, nhr-263, nhr-271, nhr-286, nhr-60, nhr-67, nhr-76, nnt-1, nonu-1, npp-22, nrf-6, nta-1, oac-7, ocam-1, oct-2, orc-3, orc-5, pals-26, pals-27, pals-31, pch-2, pes-7, pes-8,
phf-31, pho-10, pif-1, pig-1, plc-3, pola-1, pold-2, pole-1, polg-1, pos-1, pri-1, psf-2, psf-3, ptd-2, ptr-12, ptr-25, ptr-8, pugs-9, pyr-1, R03H10.6, R04B5.7, R06C7.6, R07E5.5, R07E5.6, R10E11.9,
R10E4.3, R119.5, R11H6.4, rad-51, rgs-11, rif-1.1, rmh-2, rml-5, rnh-1.2, rpn-6.2, rrf-2, rsa-2, sago-1, sago-2, san-1, sbp-1, scc-1, sdc-3, sdz-1, sdz-12, sdz-27, sel-7, sep-1, set-10, set-12,
set-21, set-32, sex-1, sid-1, sir-2.3, ska-3, skpt-1, slc-36.3, sld-2, sma-10, spe-21, spe-46, spr-3, sprp-4, srg-34, srlf-27, srr-2, srsx-25, srsx-6, srsx-7, srz-85, sto-1, sup-35, sws-1, swt-4,
syp-3, sys-1, T02E1.8, T02H6.9, T03F1.6, T04A6.2, T04A6.3, T04D3.1, T05A8.7, T05A8.8, T05H10.4, T06G6.4, T06G6.5, T09B9.4, T10B5.2, T10E9.8, T12G3.2, T12G3.4, T13F2.6, T13G4.5, T14F9.2, T14G8.2, T16G12.9, T16H12.2, T19B10.5,
T20B12.4, T20F5.5, T21D12.7, T22B2.3, T22C8.4, T22F3.12, T24C12.1, T24D5.3, T24E12.10, T24E12.11, T24E12.3, T25G12.11, T27A1.1, T28F4.3, taf-11.2, taf-6.1, tag-52, tbx-9, tcab-1, tdpt-1, ten-1, tipn-1, tmem-135, tnsl-1, trpa-1,
trul-1, try-11, try-12, tsp-13, twk-1, twk-22, twk-5, unc-84, ung-1, W01A11.1, W01A8.2, W01C9.1, W01C9.2, W03A5.2, W03F9.4, W04A8.1, W06D11.1, W06D4.3, W09D6.1, wdr-5.3, wee-1.3, wht-6, xpo-2, xtr-2, Y106G6A.4,
Y111B2A.27, Y113G7B.15, Y119C1B.1, Y11D7A.7, Y37A1A.4, Y38H6C.15, Y38H6C.16, Y39A1A.2, Y39B6A.42, Y39E4B.5, Y39G10AL.1, Y39H10B.2, Y41D4B.15, Y41D4B.17, Y41D4B.6, Y42H9AR.2, Y43D4A.5, Y46G5A.7, Y46G5A.8, Y47D3A.1, Y47G7B.2, Y48A6C.1, Y48G1A.1, Y4C6B.1, Y53F4B.9,
Y54F10BM.13, Y54G2A.36, Y54G2A.40, Y56A3A.30, Y56A3A.33, Y59E1B.1, Y62H9A.1, Y66C5A.2, Y69A2AR.19, Y69A2AR.28, Y6B3B.1, Y6E2A.4, Y6E2A.5, Y75B8A.23, Y75B8A.33, Y81B9A.2, Y82E9BR.1, Y82E9BR.17, Y87G2A.2, Y8A9A.4, Y97E10AL.1, ZC239.5, ZC308.4, ZC84.6, zif-1,
zip-7, ZK1053.2, ZK1053.4, ZK1248.17, ZK177.11, ZK250.2, ZK616.2, ZK688.7, ZK795.2, ZK899.2, ZK930.4, ZK930.5, ZK930.6, ztf-16, zwl-1
